AP-type membrane coat adaptor complex
Arabidopsis thaliana, Gene Ontology annotations

Any of several heterotetrameric complexes that link clathrin (or another coat-forming molecule, as hypothesized for AP-3 and AP-4) to a membrane surface; they are found on coated pits and coated vesicles, and mediate sorting of cargo proteins into vesicles. Each AP complex contains two large (a beta and one of either an alpha, gamma, delta, or epsilon) subunits (110-130 kDa), a medium (mu) subunit (approximately 50 kDa), and a small (sigma) subunit (15-20 kDa).

Identifier: GO:0030119
Parent terms: is a membrane protein complex; part of membrane coat
Child terms with annotated genes: AP-3 adaptor complex (3); AP-4 adaptor complex (4); clathrin adaptor complex (17)
Aspect: cellular component
Evidence codes: IBA biological aspect of ancestor

Genes annotated directly (2):
- AT2G20790 (clathrin adaptor complexes medium subunit family protein): part of, IBA
- AT3G19870 (AP-5 complex subunit beta-like protein): part of, IBA

Further genes annotated to more specific terms (20):
alpha-ADR, AP19, AT1G10730, AT1G31730, AT1G47830, AT1G60070, AT2G19790, AT3G50860, AT4G11380, AT4G23460, AT4G24550, AT4G35410, AT5G11490, AT5G22780, AT5G46630, AT5G57460, delta-ADR, GAMMA-ADAPTIN 1, HAP13, ZIP4
